# enhanced S-cone syndrome

Organism: Danio rerio
Source: Alliance of Genome Resources disease annotations
Evidence codes: IEA electronic annotation

A retinal disease that is characterized by early onset night blindness, hypersensitivity to blue light, and in some cases a more general retinal degeneration.

Associated genes (2):
- nr2e3 (nuclear receptor subfamily 2, group E, member 3): implicated via orthology, IEA based on Nr2e3 (Mmu)
- nrl (neural retina leucine zipper): implicated via orthology, IEA based on Nrl (Mmu)

Identifier: DOID:0090059
Synonyms: clumped pigmentary retinal degeneration; ESCS; Favre hyaloideoretinal degeneration; Goldmann-Favre syndrome; retinoschisis with early hemeralopia
Parent terms: is a autosomal recessive disease; is a syndrome; is a retinal degeneration; is a Vision Disorders; is a Hereditary Eye Diseases
Child terms with annotated genes: enhanced S-cone syndrome 1 (1); enhanced S-cone syndrome 2 (1)
